Organism: Homo sapiens
Source: Human Phenotype Ontology gene annotations

Genes with this phenotype in their diseases (3):
- EDN1 (endothelin 1): Auriculocondylar syndrome (ORPHA:137888, very frequent)
- GNAI3 (G protein subunit alpha i3): Auriculocondylar syndrome (ORPHA:137888, very frequent); auriculocondylar syndrome 1 (OMIM:602483)
- PLCB4 (phospholipase C beta 4): auriculocondylar syndrome 2B (OMIM:620458, 1/1); auriculocondylar syndrome 2 (OMIM:614669); Auriculocondylar syndrome (ORPHA:137888, very frequent)

Phenotype: Mandibular condyle hypoplasia
Identifier: HP:0007628
Synonyms: Decreased size of condylar process of mandible; Decreased size of mandibular condyle; Hypoplasia of condylar process of mandible; Hypoplasia of mandibular condyle; Hypoplasia of subcondylar region of mandible; Small mandibular condyle
Parent terms: is a Short mandibular condyles
